# pyruvate catabolic process

Organism: Mus musculus
Source: Gene Ontology annotations
Aspect: biological process
Evidence codes: IDA direct assay; IEA electronic annotation; IMP mutant phenotype; ISO sequence orthology

The chemical reactions and pathways resulting in the breakdown of pyruvate, 2-oxopropanoate.

Genes annotated directly (7):
- Kyat1 (kynurenine aminotransferase 1): involved in, ISO
- Kyat3 (kynurenine aminotransferase 3): involved in, IDA PMID:19029248
- Slc16a3 (solute carrier family 16 (monocarboxylic acid transporters), member 3): involved in, IMP PMID:31837519
- Ldha (lactate dehydrogenase A): involved in, IDA PMID:21041631; IMP PMID:8224816
- Ldhc (lactate dehydrogenase C): acts upstream of or within, IDA PMID:18367675 | involved in, IMP PMID:21565994; IEA; ISO
- Slc16a1 (solute carrier family 16 (monocarboxylic acid transporters), member 1): involved in, IMP PMID:29026134
- Dlat (dihydrolipoamide S-acetyltransferase): involved in, IMP PMID:27621431

Further genes annotated to more specific terms (3):
- Htt (huntingtin)
- Ldhal6b (lactate dehydrogenase A-like 6B)
- Ldhb (lactate dehydrogenase B)

Identifier: GO:0042867
Synonyms: pyruvate breakdown; pyruvate catabolism; pyruvate degradation
Parent terms: is a pyruvate metabolic process; is a monocarboxylic acid catabolic process
Child terms with annotated genes: pyruvate fermentation (5)
